# tRNA (m2G10) methyltransferase complex

Organism: Candida albicans SC5314
Source: Gene Ontology annotations
Aspect: cellular component
Evidence codes: IBA biological aspect of ancestor

A protein complex required for the methylation of the guanosine nucleotide at position 10 (m2G10) in tRNA. In S. cerevisiae, this complex consists of at least two subunits, Trm11p and Trm112p.

Genes annotated directly (1):
- CAALFM_C208840WA (RNA methylation protein): part of, IBA

Identifier: GO:0043528
Parent terms: is a tRNA methyltransferase complex
